Cell Survival
Homo sapiens, Enrichr library PhenGenI Association 2021

Set type: genes mapped to variants associated with a trait
Resource: https://www.ncbi.nlm.nih.gov/gap/phegeni

Genes (98):
SV2B, STX4, BABAM2, SHH, DMRT3, CHST15, PCMTD2, LOC101929580, LINC00673, GRID2, LRRC3B, LINC00701, SRSF1P1, FNDC3B, CTIF, RNA5SP299, TOX, LEKR1, RXRA, TRY-GTA12-1, MTUS2, CSMD1, SOCS5P5, CPA6, FRAS1,
MIR3937, DACT2, RNF6, NEK10, H3Y1, EYS, BUD13, LSM3P2, HSPA8P4, TP53BP2, SALL2, MIR3169, SNRPFP3, PFKP, TMEM132E-DT, RPL15P15, KIF1A, HYCC2, LUZP2, METTL3, MID1IP1, RNF32-DT, CFLAR-AS1, ZNF731P, TMEM248P1,
SH3TC1, RPL36AP21, POLD3, SNCAIP, AQP12A, DMRT2, SHANK1, SMOC2, LINC01247, PRG4, SILC1, MDFIC, SLC9A9, RPS2P38, OAT, BOD1L1, TIAL1, RNU7-53P, B4GALT4, PA2G4P5, RNU6ATAC, MIR3916, SOX9, MRPL45P1, MIR492,
PPIL3, TMSB4XP8, PREX2, THNSL2, LARP1BP1, RPS26P7, LINC00709, GOLIM4, PCDH20, RBM48P1, CCL1, TECRL, DLGAP2, AIPL1, WWOX, HMCN1, SNCAIP-AS3, RAD1P1, CFLAR, C7, ADGRA2, ZNF532, STX1B
